# Anomalous origin of one pulmonary artery from ascending aorta

Organism: Homo sapiens
Source: Human Phenotype Ontology gene annotations

Anomalous origin of one pulmonary artery from the ascending aorta with the contralateral pulmonary artery arising from the right ventricle.

Genes with this phenotype in their diseases (1):
- PLXND1 (plexin D1): Common arterial trunk (ORPHA:3384, frequent)

Identifier: HP:0011660
Synonyms: Hemitruncus
Parent terms: is a Abnormal pulmonary artery morphology
